Set: glaucoma; glaucoma, primary open-angle
Species: Homo sapiens
Database: Harmonizome dataset GAD Gene-Disease Associations
Description: disease cluster belonging to disease group vision (Genetic Association Database)
Set type: disease
Association: gene-disease associations curated from genetic association studies
Measurement: genetic association by data aggregation from genome-wide association and other genetic association studies

Genes (12):
- EDNRA (endothelin receptor type A)
- AGT (angiotensinogen)
- CMA1 (chymase 1)
- NOS3 (nitric oxide synthase 3)
- EDNRB (endothelin receptor type B)
- ACE (angiotensin I converting enzyme)
- CYP11B2 (cytochrome P450 family 11 subfamily B member 2)
- REN (renin)
- EDN1 (endothelin 1)
- AGTR1 (angiotensin II receptor type 1)
- AGTR2 (angiotensin II receptor type 2)
- OPTN (optineurin)
